Biliary atresia with splenic malformation syndrome
Homo sapiens, Orphanet rare diseases and associated genes

Biliary atresia with splenic malformation syndrome (BASM) designates the association of biliary atresia and splenic abnormalities (mainly polysplenia and less frequently asplenia, double spleen). Cardiac defect, situs inversus and a preduodenal portal vein can also be present. It represents the embryonal or syndromic form of biliary atresia. It affects newborns or infants and is characterized by jaundice, pale stools, dark urine, failure to thrive, hepatomegaly, coagulopathy, anemia and often palpable spleen.

Identifier: ORPHA:244283
Parent terms: is a Syndromic visceral malformation of the liver, biliary tract, pancreas or spleen; is a Syndromic biliary atresia; is a Rare disorder potentially indicated for liver transplant

Associated genes (1):
- CFC1 (cryptic, EGF-CFC family member 1): candidate gene tested, (not yet assessed) PMID:18162845
